Organism: Homo sapiens
Source: DGIdb

Targets (6):
- AURKB (aurora kinase B): DTC
- CDK2 (cyclin dependent kinase 2): DTC
- CDK5 (cyclin dependent kinase 5): DTC
- GSK3A (glycogen synthase kinase 3 alpha): DTC
- GSK3B (glycogen synthase kinase 3 beta): inhibitor; DTC, GuideToPharmacology
- RPS6KB1 (ribosomal protein S6 kinase B1): DTC

Compound: AR-AO-14418
